negative regulation of renal sodium excretion
Homo sapiens, Gene Ontology annotations

Any process that decreases the amount of sodium excreted in urine over a unit of time.

Identifier: GO:0035814
Parent terms: is a regulation of renal sodium excretion; is a negative regulation of secretion; is a negative regulation of multicellular organismal process
Regulates: negatively regulates renal sodium excretion
Aspect: biological process
Evidence codes: ISS sequence or structural similarity

Genes annotated directly (1):
- SPX (spexin hormone): involved in, ISS
